Organism: Homo sapiens
Source: Alliance of Genome Resources disease annotations
Evidence codes: IAGP association of genotype and phenotype

Associated genes (1):
- RET (ret proto-oncogene): implicated, IAGP PMID:18820179

Further genes annotated to more specific terms (1):
BCL2

Disease: renal hypoplasia
A kidney disease that is characterized by abnormally small kidneys with normal morphology and reduced number of nephrons.
Identifier: DOID:0080204
Parent terms: is a kidney disease; is a Renal and Mullerian Duct Hypoplasia
Child terms with annotated genes: oligomeganephronia (1)
